APOL2 (Homo sapiens): relations recorded in curated interaction databases

APOL2 interacts with AIG1 (IntAct/BioGRID) [PMID 32296183]; AKAP1 (BioGRID) [PMID 34079125]; ALDH3B1 (BioGRID) [PMID 26186194]; APBB2 (IntAct/BioGRID) [PMID 26186194, 28514442, 33961781]; APOC2 (BioGRID) [PMID 32296183]; APOC4 (IntAct/BioGRID) [PMID 32296183]; AR (HPRD) [PMID 15107424]; ATP2A1 (BioGRID) [PMID 34079125]; BCAP31 (BioGRID) [PMID 34079125]; BPNT1 (IntAct/BioGRID) [PMID 28514442, 33961781]; BSG (IntAct/BioGRID) [PMID 26496610]; BSND (IntAct/BioGRID) [PMID 32296183]; CCNF (BioGRID) [PMID 33729478]; CERK (IntAct/BioGRID) [PMID 26496610]; CFTR (IntAct) [PMID 26618866]; CHRNA3 (IntAct/BioGRID) [PMID 28514442, 33961781]; CHRNB1 (BioGRID) [PMID 33961781]; CHRND (IntAct/BioGRID) [PMID 28514442, 33961781]; CISD2 (IntAct/BioGRID) [PMID 32296183]; CYBC1 (IntAct/BioGRID) [PMID 32296183]; DDX39A (BioGRID) [PMID 32393512]; DERL1 (BioGRID) [PMID 34079125]; DPP6 (BioGRID) [PMID 33961781]; DPP9 (BioGRID) [PMID 33961781]; DUSP22 (BioGRID) [PMID 27432908].
APOL2 interacts with EBAG9 (IntAct/BioGRID) [PMID 32296183]; EID3 (BioGRID) [PMID 26186194, 33961781]; EMP1 (IntAct/BioGRID) [PMID 32296183]; ERAP1 (IntAct/BioGRID) [PMID 28514442, 33961781]; ERGIC1 (BioGRID) [PMID 34079125]; ERGIC3 (IntAct) [PMID 32296183]; EZH2 (BioGRID) [PMID 36517590]; FAM209A (IntAct/BioGRID) [PMID 32296183]; GBP5 (IntAct/BioGRID) [PMID 28514442, 33961781]; GET1 (IntAct/BioGRID) [PMID 32296183]; GJB5 (IntAct/BioGRID) [PMID 32296183]; GJD3 (BioGRID) [PMID 34079125]; GNAZ (BioGRID) [PMID 26186194, 33961781]; GPR12 (BioGRID) [PMID 33961781]; HADHB (BioGRID) [PMID 31536960]; HLA-DQA1 (BioGRID) [PMID 33961781]; HNRNPH1 (BioGRID) [PMID 26760575]; HNRNPH3 (IntAct/BioGRID) [PMID 30021884]; HSD3B7 (BioGRID) [PMID 34079125]; HSPA1A (BioGRID) [PMID 32687490]; HSPA1B (BioGRID) [PMID 32687490]; HSPA7 (BioGRID) [PMID 32687490]; HSPA8 (BioGRID) [PMID 32687490]; HTR3A (IntAct/BioGRID) [PMID 28514442, 33961781]; ITGB2 (IntAct/BioGRID) [PMID 32296183].
APOL2 interacts with KCNA1 (IntAct/BioGRID) [PMID 32296183]; LLCFC1 (BioGRID) [PMID 33961781]; LMNA (BioGRID) [PMID 24623722]; MAPK3 (IntAct/BioGRID) [PMID 26496610]; MARCHF3 (IntAct/BioGRID) [PMID 32296183]; MARCKS (BioGRID) [PMID 34079125]; MAST3 (IntAct/BioGRID) [PMID 26496610]; MFF (IntAct/BioGRID) [PMID 32296183]; MGST3 (IntAct/BioGRID) [PMID 32296183]; MRPS9 (IntAct/BioGRID) [PMID 26496610]; MTCH1 (BioGRID) [PMID 32877691]; MTCH2 (BioGRID) [PMID 32877691]; NBEAL2 (IntAct) [PMID 29187380]; NCBP1 (IntAct/BioGRID) [PMID 26496610]; NIPSNAP2 (BioGRID) [PMID 31536960]; NPTN (BioGRID) [PMID 33961781]; PANX1 (IntAct/BioGRID) [PMID 32296183]; POLK (IntAct/BioGRID) [PMID 26496610]; PRMT8 (BioGRID) [PMID 33961781]; PSCA (BioGRID) [PMID 32296183]; PSG9 (IntAct/BioGRID) [PMID 26186194, 28514442, 33961781]; PTH2R (BioGRID) [PMID 33961781]; QKI (BioGRID) [PMID 33961781]; RAB5C (BioGRID) [PMID 34079125]; RPN1 (BioGRID) [PMID 34079125].
APOL2 interacts with RPN2 (BioGRID) [PMID 34079125]; RTL8C (IntAct/BioGRID) [PMID 26496610]; RXFP1 (BioGRID) [PMID 33961781]; SEC61B (BioGRID) [PMID 32788342, 34079125]; SFXN5 (IntAct/BioGRID) [PMID 32296183]; SIT1 (IntAct/BioGRID) [PMID 32296183]; SLC18A1 (IntAct/BioGRID) [PMID 32296183]; SLC26A6 (IntAct/BioGRID) [PMID 32296183]; SLC2A12 (BioGRID) [PMID 33961781]; SOD1 (IntAct/BioGRID) [PMID 28514442, 33961781]; STX1A (IntAct/BioGRID) [PMID 32296183]; STX2 (IntAct/BioGRID) [PMID 32296183]; TCTN2 (IntAct/BioGRID) [PMID 26638075]; TCTN3 (IntAct/BioGRID) [PMID 26638075]; TGOLN2 (BioGRID) [PMID 35696571]; TMED8 (IntAct/BioGRID) [PMID 32296183]; TMEM139 (IntAct/BioGRID) [PMID 32296183]; TMEM179B (IntAct) [PMID 32296183]; TMEM209 (IntAct/BioGRID) [PMID 30021884]; TMEM30A (BioGRID) [PMID 26186194, 33961781]; TMEM45B (IntAct/BioGRID) [PMID 32296183]; TMEM52B (IntAct/BioGRID) [PMID 32296183]; TMEM60 (IntAct/BioGRID) [PMID 32296183]; TMEM63B (IntAct/BioGRID) [PMID 26496610]; TRIM25 (BioGRID) [PMID 29117863].
APOL2 interacts with UBB (IntAct/BioGRID) [PMID 26186194, 28514442, 33961781]; UBL4A (IntAct/BioGRID) [PMID 26496610]; UBQLN2 (BioGRID) [PMID 30442662]; USE1 (IntAct/BioGRID) [PMID 32296183]; VAPB (BioGRID) [PMID 34948065]; YIPF6 (IntAct/BioGRID) [PMID 32296183].